GO term: protein kinase inhibitor activity
Species: Bos taurus
Database: Gene Ontology annotations
Description: Binds to and stops, prevents or reduces the activity of a protein kinase.
Identifier: GO:0004860
Parent terms: is a kinase inhibitor activity; is a protein kinase regulator activity
Child terms with annotated genes: protein serine/threonine kinase inhibitor activity (41); protein tyrosine kinase inhibitor activity (6)
Aspect: molecular function
Evidence codes: IBA biological aspect of ancestor; IDA direct assay; IEA electronic annotation; ISS sequence or structural similarity

Genes annotated directly (7):
- DNAJC3 (DnaJ heat shock protein family (Hsp40) member C3): enables, IDA (has input UniProtKB:Q9NZJ5) PMID:7511204; IEA; ISS
- GSKIP (GSK3B interacting protein): enables, ISS
- ITPRIP (inositol 1,4,5-trisphosphate receptor interacting protein): enables, IBA; IEA
- NPM1 (nucleophosmin 1): enables, ISS
- PRKRIP1 (PRKR interacting protein 1): enables, IBA; ISS
- SPRY4 (sprouty RTK signaling antagonist 4): enables, ISS; IBA
- YWHAB (tyrosine 3-monooxygenase/tryptophan 5-monooxygenase activation protein beta): enables, IEA; ISS

Genes annotated directly: enables, IBA (7):
- A0A3Q1M2F6
- PAK1IP1 (PAK1 interacting protein 1)
- SPRED3 (sprouty related EVH1 domain containing 3)
- SH3BP5 (SH3 domain binding protein 5)
- SPRY2 (sprouty RTK signaling antagonist 2)
- SPRED1 (sprouty related EVH1 domain containing 1)
- SPRY1 (sprouty RTK signaling antagonist 1)

Genes annotated directly: enables, IEA (12):
AKT1S1, QARS1, GPRC5B, TRIB3, CAMK2N1, HEXIM1, DEPTOR, SMCR8, DUS2, CAMK2N2, NOLC1, MBIP

Further genes annotated to more specific terms (39):
CIB1 PKIG RASIP1 PREX1 PTPRB CASP3 PRKAR1A ATAD3A PPEF2 INKA1 PTPRC PRKAR2B HSPA5 CDKN2B PREX2 HEXIM2 HYAL2 IBTK CDKN1B CEP43 PRKAR2A CDKN2A PRKAR1B RAB13 HSPB1
INKA2 PKIB RPTOR PRKAG2 LRP6 CDKN1C CDKN2D SPRED2 CDKN1A KAT2B RACK1 CDKN2C MACROH2A1 PKIA
